Phenotype: abnormal cerebellum vermis lobule V morphology
Species: Mus musculus
Database: Mouse Genome Informatics, Mammalian Phenotype annotations of single-gene genotypes
Description: any structural anomaly of the lobule found just caudal to lobule IV
Identifier: MP:0009993
Synonyms: abnormal culmen lobule morphology posterior part
Parent terms: is a abnormal cerebellum anterior vermis morphology; is a abnormal cerebellum vermis lobule morphology

Genes whose perturbation gives this phenotype (2):
- Gabrb3 (GABRB3, gamma-aminobutyric acid type A receptor subunit beta 3): Gabrb3<tm1Geh>/Gabrb3<tm1Geh> PMID:17983671
- Zic3 (zinc finger protein of the cerebellum 3): Zic3<Bn>/0 PMID:15450095
